Organism: Mus musculus
Source: miEAA, GO Annotations indirect mature

microRNAs (10):
mmu-miR-122-5p, mmu-miR-146b-5p, mmu-miR-15a-5p, mmu-miR-23b-3p, mmu-miR-24-3p, mmu-miR-26a-5p, mmu-miR-27b-3p, mmu-miR-324-3p, mmu-miR-335-3p, mmu-miR-34a-5p

microRNA set: positive regulation of histone H3-K9 acetylation (GO:2000617)
